muscle layer of epididymis
Mus musculus, Alliance of Genome Resources curated wild-type expression

Identifier: EMAPA:30747
Parent terms: part of epididymis
Aspect: anatomical structure

Genes expressed here (6):
- Acta2 (actin alpha 2, smooth muscle, aorta): (TS26, immunohistochemistry) PMID:24370450
- Ano1 (anoctamin 1, calcium activated chloride channel): (TS28, RNA in situ)
- Cbln4 (cerebellin 4 precursor protein): (TS28, RNA in situ)
- Myh11 (myosin, heavy polypeptide 11, smooth muscle): (TS28, RNA in situ)
- Ntf5 (neurotrophin 5): (TS28, immunohistochemistry) PMID:10491653
- Timp2 (tissue inhibitor of metalloproteinase 2): (TS28, RNA in situ) PMID:9285822
